Organism: Mus musculus
Source: singleCellBase
Tissue: Brain

Markers, PMID 33053343 (4):
- Sox14 (SRY (sex determining region Y)-box 14)
- Vsx2 (visual system homeobox 2)
- Skor1 (SKI family transcriptional corepressor 1)
- Lhx4 (LIM homeobox protein 4)

Cell type: Rv2 precursor, Brain
Papers: Molecular Fingerprint and Developmental Regulation of the Tegmental GABAergic and Glutamatergic Neurons Derived from the Anterior Hindbrain
